# ATM (ATM serine/threonine kinase)

Organism: Homo sapiens
Source: KEA3, PTMsigDB library
Content: substrates from PTMsigDB

Substrates (120):
- AATF (apoptosis antagonizing transcription factor)
- ABRAXAS1 (abraxas 1, BRCA1 A complex subunit)
- AGER (advanced glycosylation end-product specific receptor)
- APLF (aprataxin and PNKP like factor)
- ATF2 (activating transcription factor 2)
- ATM (ATM serine/threonine kinase)
- AVEN (apoptosis and caspase activation inhibitor)
- BAG6 (BAG cochaperone 6)
- BLM (BLM RecQ like helicase)
- BRCA1 (BRCA1 DNA repair associated)
- BUB1 (BUB1 mitotic checkpoint serine/threonine kinase)
- CCDC6 (coiled-coil domain containing 6)
- CDKN1B (cyclin dependent kinase inhibitor 1B)
- CHD4 (chromodomain helicase DNA binding protein 4)
- CHEK1 (checkpoint kinase 1)
- CHEK2 (checkpoint kinase 2)
- COP1 (COP1 E3 ubiquitin ligase)
- CREB1 (cAMP responsive element binding protein 1)
- CROCC (ciliary rootlet coiled-coil, rootletin)
- DAXX (death domain associated protein)
- DBF4 (DBF4-CDC7 kinase regulatory subunit)
- DCK (deoxycytidine kinase)
- DCLRE1C (DNA cross-link repair 1C)
- DYRK2 (dual specificity tyrosine phosphorylation regulated kinase 2)
- E2F1 (E2F transcription factor 1)
- EHMT2 (euchromatic histone lysine methyltransferase 2)
- EIF4EBP1 (eukaryotic translation initiation factor 4E binding protein 1)
- EP300 (EP300 lysine acetyltransferase)
- EWSR1 (EWS RNA binding protein 1)
- EYA3 (EYA transcriptional coactivator and phosphatase 3)
- EZH2 (enhancer of zeste 2 polycomb repressive complex 2 subunit)
- FANCD2 (FA complementation group D2)
- FANCI (FA complementation group I)
- FBXO31 (F-box protein 31)
- FBXW7 (F-box and WD repeat domain containing 7)
- FUS (FUS DNA/RNA binding protein)
- GIT2 (GIT ArfGAP 2)
- GPS1 (G protein pathway suppressor 1)
- HIF1A (hypoxia inducible factor 1 subunit alpha)
- HSP90AA1 (heat shock protein 90 alpha family class A member 1)
- HUWE1 (HECT, UBA and WWE domain containing E3 ubiquitin protein ligase 1)
- ID3 (inhibitor of DNA binding 3)
- KDM2A (lysine demethylase 2A)
- KHSRP (KH-type splicing regulatory protein)
- L3MBTL2 (L3MBTL histone methyl-lysine binding protein 2)
- LAMTOR5 (late endosomal/lysosomal adaptor, MAPK and MTOR activator 5)
- MAD1L1 (mitotic arrest deficient 1 like 1)
- MCM3 (minichromosome maintenance complex component 3)
- MDC1 (mediator of DNA damage checkpoint 1)
- MDM2 (MDM2 proto-oncogene)
- MDM4 (MDM4 regulator of p53)
- MED1 (mediator complex subunit 1)
- MEN1 (menin 1)
- MLH1 (mutL homolog 1)
- MLLT1 (MLLT1 super elongation complex subunit)
- MRE11 (MRE11 double strand break repair nuclease)
- NABP2 (nucleic acid binding protein 2)
- NBN (nibrin)
- NFAT5 (nuclear factor of activated T cells 5)
- NHEJ1 (non-homologous end joining factor 1)
- NKX3-1 (NK3 homeobox 1)
- NOP53 (NOP53 ribosome biogenesis factor)
- NSD2 (nuclear receptor binding SET domain protein 2)
- NUSAP1 (nucleolar and spindle associated protein 1)
- PBRM1 (polybromo 1)
- PEX5 (peroxisomal biogenesis factor 5)
- PNKP (polynucleotide kinase 3'-phosphatase)
- POLL (DNA polymerase lambda)
- PPM1G (protein phosphatase, Mg2+/Mn2+ dependent 1G)
- PPP1R2 (protein phosphatase 1 regulatory inhibitor subunit 2)
- PPP2R5C (protein phosphatase 2 regulatory subunit B'gamma)
- PRKDC (protein kinase, DNA-activated, catalytic subunit)
- PTEN (phosphatase and tensin homolog)
- RAD17 (RAD17 checkpoint clamp loader component)
- RAD18 (RAD18 E3 ubiquitin protein ligase)
- RAD50 (RAD50 double strand break repair protein)
- RAD9A (RAD9 checkpoint clamp component A)
- RANBP9 (RAN binding protein 9)
- RASSF1 (Ras association domain family member 1)
- RBBP8 (RB binding protein 8, endonuclease)
- RFWD3 (ring finger and WD repeat domain 3)
- RIF1 (replication timing regulatory factor 1)
- RNF138 (ring finger protein 138)
- RNF20 (ring finger protein 20)
- RNF40 (ring finger protein 40)
- RPA2 (replication protein A2)
- RRM2B (ribonucleotide reductase regulatory TP53 inducible subunit M2B)
- SIAH1 (siah E3 ubiquitin protein ligase 1)
- SLX4 (SLX4 structure-specific endonuclease subunit)
- SMAD1 (SMAD family member 1)
- SMARCA4 (SWI/SNF related BAF chromatin remodeling complex subunit ATPase 4)
- SMARCC2 (SWI/SNF related BAF chromatin remodeling complex subunit C2)
- SMC1A (structural maintenance of chromosomes 1A)
- SMC3 (structural maintenance of chromosomes 3)
- SP1 (Sp1 transcription factor)
- TAOK1 (TAO kinase 1)
- TAOK3 (TAO kinase 3)
- TDP1 (tyrosyl-DNA phosphodiesterase 1)
- TERF1 (telomeric repeat binding factor 1)
- TOPBP1 (DNA topoisomerase II binding protein 1)
- TP53 (tumor protein p53)
- TP53BP1 (tumor protein p53 binding protein 1)
- TP63 (tumor protein p63)
- TRIM28 (tripartite motif containing 28)
- UBR5 (ubiquitin protein ligase E3 component n-recognin 5)
- UCHL3 (ubiquitin C-terminal hydrolase L3)
- UIMC1 (ubiquitin interaction motif containing 1)
- USP10 (ubiquitin specific peptidase 10)
- USP15 (ubiquitin specific peptidase 15)
- USP28 (ubiquitin specific peptidase 28)
- USP34 (ubiquitin specific peptidase 34)
- VCP (valosin containing protein)
- WRAP53 (WD repeat containing antisense to TP53)
- WRN (WRN RecQ like helicase)
- WWC1 (WW and C2 domain containing 1)
- XPA (XPA, DNA damage recognition and repair factor)
- XRCC6 (X-ray repair cross complementing 6)
- ZBTB2 (zinc finger and BTB domain containing 2)
- ZNF148 (zinc finger protein 148)
- ZNF420 (zinc finger protein 420)
